Megakaryocyte, Lung
Mus musculus, CellMarker 2.0

Cell Ontology: CL:0000556
Papers: Short-term exposure to intermittent hypoxia leads to changes in gene expression seen in chronic pulmonary disease. eLife 2021 (PMID 33599610)
Tissue: Lung
Condition: normal

Marker genes (2):
- Gp5 (glycoprotein 5 platelet): experiment (PMID 33599610)
- Mpl (Mpl proto-oncogene, thrombopoietin receptor): experiment (PMID 33599610)
